# BRCA2-MAGE-D1 complex

Organism: Gallus gallus
Source: Gene Ontology annotations
Aspect: cellular component
Evidence codes: IEA electronic annotation

A heterodimeric protein complex formed of BRCA2 and MAGE-D1; may mediate the synergistic activities of the two proteins in regulating cell growth.

Genes annotated directly (1):
- BRCA2 (BRCA2, DNA repair associated): part of, IEA

Identifier: GO:0033593
Parent terms: is a intracellular protein-containing complex
